FOXP1 (forkhead box P1)
Homo sapiens, DoRothEA

Confidence scale: A (highest, curated) to E (lowest, predicted from motifs or co-expression)

Confidence B, negative mode of regulation (174):
ACSL3, ACTR3, ADGRL2, AFF1, AFF3, AGAP1, AMPD3, ANGPT1, ANKRD28, AP3B1, ARHGAP32, ARID1A, ARID5B, AUTS2, AZIN1, BACH1, BACH2, BBC3, BCAS3, BCL11A, BIRC6, BNC2, CAB39, CACNA2D3, CADM1,
CAMK2D, CASZ1, CDK6, CDKN1A, CEP112, CHD2, CHD9, CHN1, CHN2, CLASP2, CREB5, CRYBG1, CSF1R, CUL3, DIP2B, DLGAP1, DOCK4, DST, EFNA5, EGLN3, EIF3H, EIF4G3, ELF2, EPB41L2, EPRS1,
ERC2, FAM13A, FAT1, FCHSD2, FNDC3B, FOCAD, FOXN3, GBE1, GLIS3, GPBP1L1, GSE1, HECTD1, HIVEP2, IGF1R, IL2, ITGA4, ITPR1, JADE2, KDM4C, KIAA1217, KLK3, LAMC1, LARGE1, LIMCH1, LIMS1,
LNX1, LRIG1, LSAMP, LTBP1, MAD1L1, MAGI1, MALAT1, MAML3, MAP2, MCTP1, MCTP2, MECOM, MIPOL1, MIR99AHG, MPZL1, MSI2, MTA3, NAV2, NCOR2, NPAS3, NRP2, NRXN3, NUP98, PACS1, PARP1,
PDE4B, PDS5B, PHLPP1, PHTF2, PIK3R1, PIP4K2A, PLCB1, PMAIP1, POU2F1, PPP1R12A, PREX1, PRKCB, PRPF31, PTCH1, PVT1, QTMAN, RABGAP1L, RAD51B, RAG1, RAPGEF1, RAPGEF4, RAPGEF5, RBPJ, RBPMS, RERE,
RFTN1, RIN2, ROCK1, ROR2, RPTOR, RUNX1, SDK2, SEPTIN9, SFTPC, SHANK2, SLC22A23, SMARCC1, SND1, SNX25, SORL1, SPAG9, SPIDR, SSBP2, STAG1, STAG2, STAT3, STIM2, SVIL, TBC1D2B, TBXAS1,
TCF12, TCF4, TENM4, THADA, TPD52, TPP2, TRAPPC9, TXNRD1, U2SURP, UBE3C, UST, UTRN, VGLL4, VPS13A, VPS13C, VPS41, WNK1, XXYLT1, YPEL3, ZBTB16, ZFAT, ZFP36L1, ZMYM2, ZNF608
